Organism: Mus musculus
Source: ChIP-Atlas target genes
Method: ChIP-seq peaks within 1 kb of the transcription start site, averaged over public experiments; at most 1,000 genes are listed

Genes ranked by mean peak score (998):
Asmt, Sspn, Ccny, Ilf2, Zfp112, Rbm39, Fmc1, Dohh, Prmt5, Polg, Trim67, Tia1, Oasl1, H4c8, Mettl26, Ppp1r12b, Agbl5, Ppp6r3, Ndufs7, Smarcc2, Sacm1l, Limk2, Wbp4, Elf1, Lta4h,
Cltc, Mynn, Rab11a, Zfp335, Tmem248, Psmb3, Tifa, Cdc50a, B4gat1, Rpl27, Rpa2, Pfn1, Cfap418, Knl1, Esyt2, Pkp4, Atf6, Polr3e, Kmt5a, Ctnna3, Copz1, Acp6, Zfp846, H1f3, Raly,
Rtf2, Rhoq, Tbc1d10b, Mylpf, Ankrd1, Ccdc50, Mob4, Ptms, H4c9, Hexim1, Shoc2, Bbip1, Itsn1, Cryzl1, Igsf9, Scoc, Slc25a42, S100a10, Camp, Ints9, Hmbox1, Fyco1, Slc25a19, Sec31a, Il22ra1,
Tsga10, Eps8, Tmem147, Tbcd, Sptb, Nup155, Tsfm, Xdh, Trim16, Ccdc63, Popdc2, Sfxn2, Arl3, Rras, Cacna1c, Bcl2l14, Emp1, Clcn4, Kxd1, Sertad2, Rnase4, Ang, Hey2, Cox7a1, Pink1,
M6pr, Nudt5, Cdc123, Entpd8, Plekha7, Gtf3c6, Mrps30, Alcam, Acadm, Dennd6a, Plec, Atf3, Ushbp1, Babam1, Smarca2, Kctd12, Mapre2, Tatdn3, Nsl1, Tmem184c, Tle6, Tars1, Nat8f4, Inpp5k, Fbxo31,
Dynlt1b, Mgst1, Ttbk2, Htt, Exoc5, Ap5m1, Spink10, Fbxo38, Retreg1, Cutc, Cox15, Rpain, Ubxn1, Uxt, Got2, Ddx20, Bach1, Stk40, Strada, Echdc3, 2010003K11Rik, Mrpl39, Tedc2, Tbc1d13, Gramd1b,
Acoxl, Tmem250, Hdhd3, Lmo7, Aox1, Cyp4f16, Eif2s1, Atp6v1d, Klhl22, Eif2ak3, Mpp4, Snx17, Eif2b4, Atg16l1, Pex2, Spag9, LTO1, Pate1, H1f4, Nampt, Syt12, Mob3c, Yap1, Vps26c, Ifi27l2b,
Selenop, Setdb1, Cobl, Tpr, Odr4, Ntsr2, Fubp3, Tnfsf13b, Dync1i2, Cfb, Mycn, Vstm5, Bcl2l2, Pafah2, Srsf1, Slc17a8, Vps33b, Sprr1a, Vipas39, Ahsa1, Lrp10, Thap12, Tmcc3, Spink4, S100a3,
Vapa, Ddx41, Nwd1, Dnaja3, Asxl2, Tmem41a, Mark2, Mrpl34, Abhd8, Hspb2, Cryab, Trpm3, Fam50b, Vta1, Gucy2g, Epc1, Abcg8, Abcg5, Zfp607b, Gfm1, Katna1, Aqp8, Fxr2, H2-T25, Gcnt2,
Tob2, Sema4b, Fitm2, Supv3l1, Med6, Gimd1, Rnf13, Ppp1r12c, Cish, Idh1, Galk2, Cops2, BC024063, H1f2, Ntmt1, Tmtc3, Cep290, Pak1ip1, Tbce, Gatd1, Mideas, Tox4, Rab2b, Brwd1, Ufl1,
Cnep1r1, Lrrfip1, Zbtb21, Pgk1, Hal, Arhgef19, Kif23, Wrnip1, Gpa33, Psmd3, Myadm, Gorasp2, Tmed2, H2-T3, Slc45a4, Mvd, Cdk5rap3, Pdk4, Aktip, Tpp2, Zfat, Guca2b, Galnt9, Mfn1, Atp6v1f,
Gtf2b, Olr1, Myl4, Fnip2, Pmp22, Tnk2, Orm1, Igsf23, Plekha1, Arrb2, Ccdc68, Ascl5, Slc44a3, Art3, Erich4, Emp3, Zfp511, Tubgcp2, Adcy6, Armc1, Map3k6, 1600014C10Rik, Rtn4, Emc9, Zfp622,
Tmem86a, Dynlt2a2, Dynlt2a3, Pcnx4, Itga1, Irgm2, Xrcc4, Tmem167, Dram1, Arhgap18, Zfp574, Ifrd2, Tnc, Ccnl1, 9430015G10Rik, Cct4, Triap1, Rab27b, Gatc, Rdh7, Ticam1, Cdk11b, Krt20, Ncam1, Tceal3,
Acap2, Tcte3, Slc2a9, Cd300lb, Ifi204, Ints4, Ceacam20, Cyp4f40, Akr1b7, Ermard, Rdm1, Dcaf12, Lrrc49, Ermardl2, Gm21814, Abcb8, Zdhhc12, Tmem176b, Tmem176a, Lect2, Dynlt1f, Dynlt1c, Slc25a45, Mro, Epg5,
Cflar, Ubb, Kbtbd7, Micos13, Sytl2, Cers6, Khdrbs1, Dhrs9, Rsrc2, Ly6c1, Kntc1, Ap4e1, 9130008F23Rik, G3bp1, Ermardl1, Smim13, Polr3a, Etfdh, 4930579G24Rik, Malt1, Yars1, S100pbp, Tars3, Ppip5k2, Gin1,
Atosb, Scaf1, Il1r1, Prkag2, Pipox, Zfp781b, Slc25a24, Gm3055, Ly6a, Cep97, Helt, Ttll11, Gpatch1, Lnpep, Ttc39a, Met, Ifit1bl1, Erc1, Sack1h, Secisbp2l, Pkm, H2bc12, H2ac12, Cep63, Anapc13,
Agrn, Apol9b, Cdhr3, Agl, Kctd11, Rusf1, Mettl4, Uqcrc1, Msra, Dph5, Usp8, Ipo5, Cp, Dele1, Gpr146, Pla2g6, Ppp6c, Gsta13, Fzr1, Zbtb7b, Pyroxd2, Mlf2, H4c3, Inf2, Fbxl19,
Tmem65, Uevld, Ifit3b, Lmbrd1, H2bc6, Cxxc1, Adap1, Ncoa7, Ndufaf5, Esf1, Mgat4c, Atosa, Clcf1, Ncbp3, 1110002E22Rik, Pdcl, 2310033P09Rik, Lactb2, Rnps1, Itga3, Fbxo47, Sprr2a2, Sprr2a1, Fcrlb, Flacc1,
Prss27, Galntl5, Dcaf15, H4c11, H2bc14, Zc3hav1, Ubap1, Shb, Mertk, Adh6a, Mmachc, Cisd3, Ccdc163, Cdk5rap2, Aoc1, Synpo2l, Cfap126, Kdm5c, Trappc9, Tdrd7, Fhit, Eps8l3, Abl1, Mybpc2, Ing4,
Upp1, Oxsm, Dennd6b, Cited2, Medag, Ccl20, Leap2, Jakmip1, Mndal, Ablim1, Ppp1r3e, Natd1, Bag3, Slc19a2, Ivns1abp, Coro6, Acsl1, Smpdl3b, Pgghg, Dmpk, Clec2d, Cdt1, Hrh1, Atp9a, Zmat5,
Uqcr10, Dhrs7, Chmp6, Tkt, Ing3, Naa80, Mocs1, Hopx, Gm829, Psmc4, Gbp7, Adcy7, Clip4, Ccdc9b, Setd1a, Celf2, Hadh, Leng9, Polr1d, Lnx2, Echs1, Ttc32, Rnf128, Dclk1, Srxn1,
Sptan1, Tbkbp1, Fam43a, Pold4, Ep400, Trib1, Smim3, Prcc, Tbcel, Nop14, Krt80, Grk4, Nudt13, H4c17, Pafah1b3, Ceacam18, Sh3d19, Rab5if, Hs3st1, Alg10, Ccdc88a, Zbtb39, Wfs1, Naip2, Agpat4,
Elmod2, Htra2, Slc10a5, Chek1, Nipa2, Man2a1, Proc, Pcf11, Mrln, Cyp2d26, Med18, Stam, Ythdf1, Rps29, Get4, Cd302, Patl1, Amdhd2, H2az1, Acat3, Poglut3, Sgms1, Fam168a, Myh9, Gsta1,
Arnt, Wasf1, Cdc40, Psmg2, Cep76, Nadk2, Polr2a, Pck1, Osbpl8, Man2c1, Pabpn1, Slc1a7, Or5m3b, Jmjd1c, Pgm1, Zfhx2, Prr14, Parp16, Mmadhc, Dmbt1, Rbm25, Rdh9, Slc1a4, Zfyve16, Pip5k1a,
Clcn3, P2rx5, Pstpip2, Lpp, Phf23, Naaladl1, Slc31a1, Fkbp15, Clptm1, Gpatch4, Arf4, Gucd1, Slc9a9, Bmp1, Snapc2, Ypel5, H4c18, Mx2, Cda, Parp4, Hivep1, Aig1, C2cd2, Dennd2c, Crem,
Sdcbp2, Zfp169, Imp3, Ptk6, D16Ertd472e, Zfp46, Mrps18c, Helq, Sprr2a3, Ubr2, Rplp2, Rnf20, Lig4, Il6, Cdc7, Rel, Commd1, Wdfy3, Nedd1, Lypd8, Gpd2, Plat, Zfp36l2, Tet3, Akap10,
Acadl, Soat1, Mia2, Ambra1, Ppm1l, Tbx3, Mpdu1, H2bc24, H2bc23, H2ac24, H2ac23, Depdc1b, Slc25a22, Dnajc10, Acox3, Bltp2, Sugp1, Mau2, Trip12, Nudt4, Fbxo36, Ubqln1, Nuf2, Krt8, Ifi203,
Calm2, Agfg2, Pik3ca, Leng1, Mospd1, Uqcc6, Nup85, Zswim3, Acot8, Glce, Ces2e, B9d1, Snrnp35, Ifit3, Timm21, Sbno2, Fbxo15, Spats2l, Fcgbp, Mpp7, Zkscan5, Myo9b, Krt13, Haus8, Wdr27,
Selenoi, Rcan1, Ddx23, 1600012H06Rik, Copb1, Ank3, Gpat3, Lgalsl, Pcyt1a, Dhx16, Rufy3, Cyp24a1, Cetn4, Bbs12, Ostm1, Rxylt1, Rhot1, Mme, H2bc13, H2ac13, Coq8b, H2bc4, H2ac6, Gss, Ndst1,
Elmo1, Aloxe3, Rab8a, Mthfd1l, G6pc1, Pdp2, Trex1, Toe1, Rhobtb2, Mutyh, Osbpl6, Pank1, Atp5mc3, Apol9a, Tcf7l2, Setd5, Rmc1, Ip6k2, Sec24d, Cald1, Abtb3, Tnrc6b, A630076J17Rik, Tusc3, Plgrkt,
Lpar5, Ints2, Pole3, 4933430I17Rik, Zfp871, Lrrc39, Atp10d, Tcta, Rhoa, Btbd2, Meis2, Lcorl, Amotl2, Pex39, Rbl2, Ebp, Nupr1, Ldhb, Pafah1b2, Arfgef1, Slc3a1, Pacrgl, Mtmr10, Pdcd2l, Kcnh2,
Sipa1l3, Slc66a3, Ifi27, H2bc15, H2ac15, Lpar6, Tsc22d4, Lipe, Enpep, Saysd1, Inafm1, Dhodh, Rnaseh2a, Nrbp1, Lrp8, Fcho2, Slc25a35, Baz1b, Ikbkg, Tmem254, Megf9, Styx, Tpm2, Psmd9, Glt28d2,
Notch2, Kifc3, B4galt1, Mtrf1l, Msrb3, Mdh1, H2bc22, H2ac22, Garin5a, Emc10, Zfp712, Ypel3, Scd2, Pdss1, Pde4b, Hpse, Fbp2, Acot7, Znrf1, B230219D22Rik, Dnajb6, Rara, Plscr2, H2-T7, Tmem144,
Pla1a, Eapp, Siral2, Slc35f5, Hsd11b1, Mib1, Trim41, Mast2, E4f1, Abcd4, Depp1, Snap23, Fra10ac1, Csrp2, Bod1l, Plekhg6, Gns, Calcoco1, Slc7a7, Ptrhd1, Cenpo, Plin4, Serpinb1c, Ldlr, H2bc11,
H2ac11, Spred2, Pycard, Washc2, Bptf, Bltp1, Tbl2, Ndel1, Dusp12, Rab40c, Nudcd1, Eny2, Uvssa, Fabp7, Tes, Gramd4, Arih1, Gbp6, Apba3, Mvk, Mmab, Sema4g, Idnk, H2bc8, H2ac8,
Ndufa9, Amn1, Nnmt, Arpin, Stat5a, Jun, Gtf2a1, Abcc2, Nr2f2, Sp5, Mogat2, Zfp639, Ptpn14, Polr3k, Lrwd1, Comtd1, Alkbh4, Tead4, Slc23a1, Ppp1r15b, Pus7l, Irak4, Hps6, Dpp9, Cmas,
Tent5c, Scaf8, Ptprh, H3c15, H3c14, H2ac19, H2ac18, Dnmt1, Rbfox2, Ndc80, Adgrg7, Ugt2b36, Sugct, Hacl2, H4c4, Trim2, Ankrd23, Extl3, Atad1, Arl5a, R3hcc1l, Mars1, Rab5a, Myl2, Mindy2,
Mob3a, Izumo4, Cyp27a1, Brms1, Phyhd1, Ssbp2, Timmdc1, H2bc3, Cpox, Zfp703, Uba7, Rnf182, Des, Mgst2, Psmc6, Lrrc72, Lmna, Krt16, BC029722, Snx10, Mtf2, Gcat, Borcs7, Vps25, Cd38,
Ngef, Neu2, Cldn23, Sgk2, Naip5, Isx, Ankrd24, Sirt6, Trak2, Erln, Cyp3a13, Chst4, Naip7, Naip6, Gpr39, Zfp959, Prdm1, Mitf, Vmn2r4, Fbh1, Ankrd16, Zfp142, Mtarc2, Bcs1l, Tns3,
Tmem174, H3c7, Adck2, Pcgf1, Lrrc10b, Shcbp1, Rabgef1, Tbc1d12, Rasa3, Ran, Decr2, Mapk8ip3, Gmfb, Glt8d2, Alyref2, Dhx8, Cant1, Anapc7, Zfp655, Runx2, Dynlt2b, Plaur, Ctnnal1

Factor: Prdm16 (PR domain containing 16)
